Organism: Macaca mulatta
Source: Gene Ontology annotations
Aspect: biological process
Evidence codes: IEA electronic annotation

Genes annotated directly: involved in, IEA (5):
HPSE, TRADD, TNF, FOXN1, NUMA1

Further genes annotated to more specific terms (2):
WNT5A TGFB2

GO term: positive regulation of hair follicle development
Any process that activates or increases the frequency, rate or extent of hair follicle development.
Identifier: GO:0051798
Synonyms: up regulation of hair follicle development; up-regulation of hair follicle development; upregulation of hair follicle development
Parent terms: is a positive regulation of developmental process; is a positive regulation of multicellular organismal process; is a regulation of hair follicle development
Regulates: positively regulates hair follicle development
Child terms with annotated genes: positive regulation of hair follicle maturation (2)
